MACULAR DYSTROPHY
Homo sapiens, Enrichr library ClinVar 2025

Set type: genes associated with a disease
Resource: https://www.ncbi.nlm.nih.gov/clinvar/

Genes (23):
RPGR, COL18A1, IMPG2, CNGA1, ROM1, RDH12, MFSD8, PROM1, BEST1, CRB1, PDE6B, USH2A, GUCA1ANB-GUCA1A, CDHR1, ABCA4, CNGA3, CNGB3, GUCY2D, CDH15, AP5Z1, PRPH2, EYS, TAC4
